Disease: inherited prekallikrein deficiency
Species: Homo sapiens
Database: GenCC gene-disease validity submissions
Identifier: MONDO:0012901

Genes (1):
- KLKB1 (kallikrein B1): definitive (autosomal recessive, ClinGen) PMID:1069308 PMID:11344577; strong (autosomal recessive, Labcorp Genetics (formerly Invitae)) PMID:15461630 PMID:19404525; supportive (autosomal recessive, Orphanet) PMID:15461630 PMID:20301226; moderate (autosomal recessive, PanelApp Australia) PMID:15461630 PMID:33073460
